GO term: glycine amidinotransferase activity
Species: Macaca mulatta
Database: Gene Ontology annotations
Description: Catalysis of the reaction: L-arginine + glycine = L-ornithine + guanidinoacetate.
Identifier: GO:0015068
Parent terms: is a amidinotransferase activity
Aspect: molecular function
Evidence codes: IBA biological aspect of ancestor; IEA electronic annotation

Genes annotated directly (1):
- GATM (glycine amidinotransferase): enables, IEA; IBA
